Organism: Homo sapiens
Source: miEAA, NPInter mature

microRNAs (3):
- hsa-miR-615-3p
- hsa-miR-16-1-3p
- hsa-miR-6504-3p

microRNA set: NPRL3
